microRNA set: Oxytocin signaling
Species: Homo sapiens
Database: miEAA, miRPathDB WikiPathways mature

microRNAs (1):
- hsa-miR-21-5p
